Erythrocytosis familial, 1
Homo sapiens, DisGeNET, all sources

UMLS: C4551637
Class: Disease or Syndrome

Score 0.3 or more (9):
EPOR, JAK2, EPO, SH2B3, HBB, HIF1A, HBA1, PKLR, EGLN2

Score 0.1 to 0.3 (1):
ATXN2

Score below 0.1, mostly text-mined (19):
EGLN1 EPAS1 STAT5A STAT5B VHL ARHGEF7 CD40 HBG2 MPL NFKB1 PDC PIK3R1 PIK3R2 CBFA2T2 PPP1R13B ASCC1 PPP1R12C HIF3A H3P40
